# stigma

Organism: Homo sapiens
Source: Harmonizome dataset TISSUES Text-mining Tissue Protein Expression Evidence Scores
Set type: tissue
Association: protein-tissue associations from automated text-mining of biomedical literature
Measurement: association by text-mining

The usually apical part of the pistil of a flower which receives the pollen grains and on which they germinate. (BRENDA Tissue and Enzyme Source Ontology, BTO_0001303)

Genes (287):
MASP1, MASP2, SIGLEC10, CRYGD, GUSB, SP140, SPARC, AGPS, FOXJ2, SELP, IBSP, BMP2, PIGY, CD4, ALPG, ALPL, ALPP, TYR, PRKACG, NUDT11, TRBC1, PDLIM2, IQUB, DHH, CROCC,
MYB, ACSL1, FN1, MAPK1IP1L, SPP1, JAG2, LXN, ACP3, METTL13, NTAN1, MOCS2, KERA, ERAS, ACAN, PRKAB2, EED, SSBP3, ALB, ELN, SLC6A16, MDH1, TENT4A, BGLAP, MGAM, AGGF1,
CSN1S1, IVD, NSA2, MICA, SLC6A9, SLC6A5, OSBPL3, SIX2, RUNX2, FAIM, TGFB3, MAD2L2, RPS19BP1, PARP1, MDH2, SLC6A18, PADI3, TNC, HAS1, SOD2, RSPH1, TNRC6A, BOLL, DNAJC16, TXN,
SCX, FBL, SAE1, SLC36A4, CYFIP1, SLC6A17, MARS1, PTMS, HCCAT5, SPIC, F2, PRODH, F3, SLC6A12, INS, GPRC5B, RPL8, ARHGAP21, FHL1, SLC25A29, SLC6A13, CLEC4D, DGKQ, EDF1, STRCP1,
STRC, GPR139, MMD, MMP2, C1S, ZNHIT2, SOX9, VEGFA, AXIN2, FBLL1, HMGA1, TSPO, SENP6, DERA, SH3RF1, SLC27A5, DEFA4, GARS1, NGF, NDE1, FETUB, NPFFR2, FGF2, EMC3, CER1,
ADH1A, LYVE1, BMP7, SPOP, PIGG, SLC6A14, HBA1, TNF, RPL7A, ABR, PFN4, TMX1, C1orf174, QRFPR, TTN, NF1, CARTPT, HBA2, NOVA2, GNAS, MIB2, NCF2, GSTT2, BRCA1, CALM1,
COX5B, XYLT2, MPIG6B, CLNS1A, GSTT2B, BBS9, RCN1, DDX53, PFN2, CD177, PFN1, SLC6A20, PGM2, EGLN1, CAPNS1, F10, DAND5, SLC3A2, KRT3, MMP9, CHRNA7, COL3A1, CAT, GGT1, MMRN1,
SLC6A15, GPX1, SCP2, VEGFC, PLG, TRPC4AP, ASRGL1, ZBTB32, GPR148, NCF1C, ACE, TNFRSF11B, DNTT, RPL32, HES4, LIPA, ALDH18A1, LSM4, MT-ATP8, SIAE, SLC6A11, NCF1, YJU2B, GFER, BTC,
EBF1, ACTC1, AARS1, LAP3, DNAH8, COPS2, FERMT3, XYLT1, VWF, RBX1, IL1B, GZMK, TEAD2, PITX1, SLC6A8, PTGS2, CDIPT, LBR, CDH1, DGKA, SERPINB1, CASP14, CIRBP, SLC25A16, NRXN1,
NUP153, ARL6IP5, FNDC3A, TLN1, RBBP9, SFTPB, MALL, NOTO, CD44, GPX5, ADK, MACF1, GPX4, LDB1, PTBP2, CDT1, ITPR1, MID2, PCNA, TNFRSF4, SPTBN1, CYP4B1, LUM, ANGPT1, SLC6A19,
STK10, TMEM54, HMGCS1, GOT1, CDSN, HDAC8, KCNK6, DCN, PARVA, CFD, GYG1, NOTCH1, SPIB, HPX, APOC1, MAPK7, MYL3, CHIA, NID1, GPR17, LYZ, NLRP12, BIN1, SLC25A3, TCEA1,
ZNF77, SATB2, NDUFA1, PAF1, SPA17, CNOT8, HOXA2, DNAJC5, IL4I1, RNH1, GDF2, UGCG
